# BL2391 (CUL4A)

Organism: Homo sapiens
Source: Harmonizome dataset NURSA Protein Complexes
Set type: protein complex
Association: protein-protein complex associations by identification of protein in complex recovered using IP-MS
Measurement: protein complex by immuno-precipitation followed by mass spectrometry

Genes (30):
- ACTG1 (actin gamma 1)
- ACTG2 (actin gamma 2, smooth muscle)
- B3GLCT (beta 3-glucosyltransferase)
- CBR1 (carbonyl reductase 1)
- COPG1 (coat protein complex I subunit gamma 1)
- DCD (dermcidin)
- DDX17 (DEAD-box helicase 17)
- FHL3 (four and a half LIM domains 3)
- FKBP15 (FKBP prolyl isomerase family member 15)
- HSPA1B (heat shock protein family A (Hsp70) member 1B)
- HSPA5 (heat shock protein family A (Hsp70) member 5)
- HSPA6 (heat shock protein family A (Hsp70) member 6)
- HSPA8 (heat shock protein family A (Hsp70) member 8)
- ICAM3 (intercellular adhesion molecule 3)
- INTS2 (integrator complex subunit 2)
- NES (nestin)
- PHLDB1 (pleckstrin homology like domain family B member 1)
- RAB38 (RAB38, member RAS oncogene family)
- REL (REL proto-oncogene, NF-kB subunit)
- RIPOR1 (RHO family interacting cell polarization regulator 1)
- ROBO1 (roundabout guidance receptor 1)
- RPL7 (ribosomal protein L7)
- SPACA7 (sperm acrosome associated 7)
- THEMIS (thymocyte selection associated)
- TOP2A (DNA topoisomerase II alpha)
- TRIM39 (tripartite motif containing 39)
- TUBB (tubulin beta class I)
- TUBB2A (tubulin beta 2A class IIa)
- TUBB4B (tubulin beta 4B class IVb)
- UBQLN1 (ubiquilin 1)
